Organism: Mus musculus
Source: miEAA, miRBase Seed family mature

microRNAs (1):
mmu-miR-7115-5p

microRNA set: CGGGGGU
